GO term: alpha-1B adrenergic receptor binding
Species: Homo sapiens
Database: Gene Ontology annotations
Description: Binding to an alpha-1B adrenergic receptor.
Identifier: GO:0031692
Parent terms: is a adrenergic receptor binding
Aspect: molecular function
Evidence codes: ISS sequence or structural similarity

Genes annotated directly (1):
- ADRA2A (adrenoceptor alpha 2A): enables, ISS
